autoimmune disease with susceptibility to mycobacterium tuberculosis
Homo sapiens, GenCC gene-disease validity submissions

Identifier: MONDO:0975847

Genes (1):
- PDCD1 (programmed cell death 1): limited (autosomal recessive, PanelApp Australia) PMID:34183838
